Cancer stem cell, Kidney, Nephroblastoma
Homo sapiens, CellMarker 2.0

Papers: Developmental tumourigenesis: NCAM as a putative marker for the malignant renal stem/progenitor cell population. Journal of cellular and molecular medicine 2010 (PMID 20187302)
Tissue: Kidney
Condition: Nephroblastoma

Marker genes (1):
- NCAM1 (neural cell adhesion molecule 1): reported as NCAM; experiment (PMID 20187302)
